# HMG20B (high mobility group 20B)

Organism: Homo sapiens
Source: RegNetwork

Targets (7):
CCDC85B, BRCA2, HNRNPL, VIM, PHF21A, TACC2, KIF4A
